Pathway: The Oncogenic Action of D-2-Hydroxyglutarate in Hydroxyglutaric aciduria
Species: Mus musculus
Database: SMPDB, Enrichment Map gene sets
Identifier: SMP0002359
Note: members projected from human orthologs

Genes (27):
- Aco1 (aconitase 1)
- Sdha (succinate dehydrogenase complex, subunit A, flavoprotein (Fp))
- Suclg2 (succinate-Coenzyme A ligase, GDP-forming, beta subunit)
- Pdhb (pyruvate dehydrogenase (lipoamide) beta)
- Idh3a (isocitrate dehydrogenase 3 (NAD+) alpha)
- Idh3g (isocitrate dehydrogenase 3 (NAD+), gamma)
- Dld (dihydrolipoamide dehydrogenase)
- Sdhb (succinate dehydrogenase complex, subunit B, iron sulfur (Ip))
- Cs (citrate synthase)
- L2hgdh (L-2-hydroxyglutarate dehydrogenase)
- Idh1 (isocitrate dehydrogenase 1 (NADP+), soluble)
- Sdhd (succinate dehydrogenase complex, subunit D, integral membrane protein)
- Dhtkd1 (dehydrogenase E1 and transketolase domain containing 1)
- Aco2 (aconitase 2, mitochondrial)
- Fh1 (fumarate hydratase 1)
- Mpc1 (mitochondrial pyruvate carrier 1)
- Gls2 (glutaminase 2 (liver, mitochondrial))
- Pdha1 (pyruvate dehydrogenase E1 alpha 1)
- Dlst (dihydrolipoamide S-succinyltransferase)
- Dlat (dihydrolipoamide S-acetyltransferase)
- Idh2 (isocitrate dehydrogenase 2 (NADP+), mitochondrial)
- Suclg1 (succinate-CoA ligase, GDP-forming, alpha subunit)
- Idh3b (isocitrate dehydrogenase 3 (NAD+) beta)
- Sdhc (succinate dehydrogenase complex, subunit C, integral membrane protein)
- Pcx (pyruvate carboxylase)
- D2hgdh (D-2-hydroxyglutarate dehydrogenase)
- Glud1 (glutamate dehydrogenase 1)
